Organism: Homo sapiens
Source: Enrichr library Rummagene transcription factors
Set type: gene sets mined from supplementary tables of open-access papers
Resource: https://rummagene.com/

Genes (53):
- ANKRD27 (ankyrin repeat domain 27)
- CCNE1 (cyclin E1)
- CEBPA (CCAAT enhancer binding protein alpha)
- CEBPG (CCAAT enhancer binding protein gamma)
- CEP89 (centrosomal protein 89)
- CHST8 (carbohydrate sulfotransferase 8)
- DPY19L3 (dpy-19 like C-mannosyltransferase 3)
- FAAP24 (FA core complex associated protein 24)
- GARRE1 (granule associated Rac and RHOG effector 1)
- GPATCH1 (G-patch domain containing 1)
- GPI (glucose-6-phosphate isomerase)
- KCTD15 (potassium channel tetramerization domain containing 15)
- LRP3 (LDL receptor related protein 3)
- LSM14A (LSM14A mRNA processing body assembly factor)
- NUDT19 (nudix hydrolase 19)
- PDCD2L (programmed cell death 2 like)
- PDCD5 (programmed cell death 5)
- PEPD (peptidase D)
- PLEKHF1 (pleckstrin homology and FYVE domain containing 1)
- POP4 (POP4 ribonuclease P/MRP subunit)
- RGS9BP (regulator of G protein signaling 9 binding protein)
- RHPN2 (rhophilin Rho GTPase binding protein 2)
- RHPN2P1 (rhophilin Rho GTPase binding protein 2 pseudogene 1)
- SLC7A10 (solute carrier family 7 member 10)
- SLC7A9 (solute carrier family 7 member 9)
- TDRD12 (tudor domain containing 12)
- TSHZ3 (teashirt zinc finger homeobox 3)
- UBA2 (ubiquitin like modifier activating enzyme 2)
- UQCRFS1 (ubiquinol-cytochrome c reductase, Rieske iron-sulfur polypeptide 1)
- UQCRFS1P1 (ubiquinol-cytochrome c reductase, Rieske iron-sulfur polypeptide 1 pseudogene 1)
- URI1 (URI1 prefoldin like chaperone)
- WDR88 (WD repeat domain 88)
- WTIP (WT1 interacting protein)
- ZNF107 (zinc finger protein 107)
- ZNF117 (zinc finger protein 117)
- ZNF208 (zinc finger protein 208)
- ZNF490 (zinc finger protein 490)
- ZNF493 (zinc finger protein 493)
- ZNF507 (zinc finger protein 507)
- ZNF536 (zinc finger protein 536)
- ZNF595 (zinc finger protein 595)
- ZNF600 (zinc finger protein 600)
- ZNF708 (zinc finger protein 708)
- ZNF716 (zinc finger protein 716)
- ZNF718 (zinc finger protein 718)
- ZNF726 (zinc finger protein 726)
- ZNF728 (zinc finger protein 728)
- ZNF729 (zinc finger protein 729)
- ZNF732 (zinc finger protein 732)
- ZNF880 (zinc finger protein 880)
- ZNF90 (zinc finger protein 90)
- ZNF91 (zinc finger protein 91)
- ZNF99 (zinc finger protein 99)

Gene set: PMC3348545-NIHMS263168-supplement-3.pdf-384-ZNF626 ZNF626
Study: PMC3348545
